Organism: Homo sapiens
Source: Harmonizome dataset GO Cellular Component Annotations
Set type: cellular component
Association: gene-cellular component associations from curated gene annotations
Measurement: association by literature curation

Genes (10):
ATF4 ATF7 MAP2 MAPT NUP107 NUP153 NUP205 NUP93 NUP98 TPR

Set: nuclear periphery
The portion of the nuclear lumen proximal to the inner nuclear membrane. (Gene Ontology, GO_0034399)
Link: http://amigo.geneontology.org/amigo/term/GO:0034399
